Organism: Canis lupus familiaris
Source: Gene Ontology annotations
Aspect: biological process
Evidence codes: IBA biological aspect of ancestor; IEA electronic annotation

Genes annotated directly (5):
- PLA2G2D (phospholipase A2 group IID): involved in, IBA; IEA
- TNFRSF21 (TNF receptor superfamily member 21): involved in, IBA; IEA
- PLA2G2F (phospholipase A2 group IIF): involved in, IBA
- A0A8I3RXZ7: involved in, IBA; IEA
- ARG1 (arginase 1): involved in, IBA

Genes annotated directly: involved in, IEA (15):
SDC4, CD86, GLMN, FOXP3, CD274, PDCD1LG2, BTLA, VSIG4, VTCN1, IL4I1, HAVCR2, CEBPB, FOXJ1, PLA2G5, CD80

Further genes annotated to more specific terms (14):
ZBTB7B, PRKAR1A, RC3H1, BMP4, PRNP, TMEM131L, LOC484314, LOC119875990, TNFRSF14, CRTAM, IHH, LGALS9, LOC106559612, VSIR

GO term: negative regulation of T cell proliferation
Any process that stops, prevents or reduces the rate or extent of T cell proliferation.
Identifier: GO:0042130
Synonyms: down regulation of T cell proliferation; down-regulation of T cell proliferation; downregulation of T cell proliferation; negative regulation of T lymphocyte proliferation; negative regulation of T-cell proliferation; negative regulation of T-lymphocyte proliferation
Parent terms: is a regulation of T cell proliferation; is a negative regulation of lymphocyte proliferation; is a negative regulation of T cell activation
Regulates: negatively regulates T cell proliferation
Child terms with annotated genes: negative regulation of immature T cell proliferation (3); negative regulation of activated T cell proliferation (4); negative regulation of alpha-beta T cell proliferation (7)
